# antigen processing and presentation of polysaccharide antigen via MHC class II

Organism: Mus musculus
Source: Gene Ontology annotations
Aspect: biological process
Evidence codes: IDA direct assay

The process in which an antigen-presenting cell expresses a polysaccharide antigen on its cell surface in association with an MHC class II protein complex.

Genes annotated directly (1):
- Arl8b (ADP-ribosylation factor-like 8B): involved in, IDA PMID:25637027

Identifier: GO:0002505
Synonyms: polysaccharide antigen processing and presentation via MHC class II
Parent terms: is a antigen processing and presentation of peptide or polysaccharide antigen via MHC class II
